Organism: Homo sapiens
Source: CellMarker 2.0
Tissue: Kidney
Condition: Corticotroph tumor

Marker genes (4):
- CLEC14A (C-type lectin domain containing 14A): experiment (PMID 33773184)
- PECAM1 (platelet and endothelial cell adhesion molecule 1): experiment (PMID 33773184)
- VEGFC (vascular endothelial growth factor C): experiment (PMID 33773184)
- VWF (von Willebrand factor): experiment (PMID 33773184)

Cell type: Endothelial cell, Kidney, Corticotroph tumor
Cell Ontology: CL:0000115
Papers: A human ACTH-secreting corticotroph tumoroid model: Novel Human ACTH-Secreting Tumor Cell in vitro Model. EBioMedicine 2021 (PMID 33773184)
